# Anaplasia

Organism: Homo sapiens
Source: DisGeNET, all sources
Class: Neoplastic Process

Score 0.3 or more (2):
HIF1A, CA9

Score 0.1 to 0.3 (3):
BRAF, CTNNB1, TP53

Score below 0.1, mostly text-mined (533):
ACTB, MAPK1, ADGRE5, EGFR, TGFB1, ADGRE2, FGF2, MYC, CDKN2A, EGF, EZH2, MTOR, SOX9, VIM, KLF4, ALK, CDKN1B, MAPK14, EPHB2, ESR1, IL1B, SMARCB1, CCND1, CD44, HNF4A,
KIT, PTCH1, SMARCA1, SOX2, TNF, TSHR, VEGFA, ACAN, AKT1, ANGPT2, CRK, DES, ERBB2, FOXO1, GATA6, HGF, IFI27, IGF2, KRAS, OSM, PPARG, PSMD9, PTEN, RAC1, RET,
SMARCA4, ZEB1, NKX2-1, AIMP2, GRAP2, ZNRD2, AHSA1, DCTN6, RNF19A, POLDIP2, TMED7, TICAM2, TMED7-TICAM2, H3P23, AFP, ALB, ANGPT1, BCL2, BSG, KLF5, TNFRSF8, CD34, CDH1, CDK4, CEACAM5,
CEACAM3, CEACAM7, COL1A1, F9, FGF1, FGF9, FGF13, GCG, GRN, NRG1, IGF1R, IGFBP2, PDX1, IRF4, IRS1, JUN, KRT18, EPCAM, MAT2A, MC2R, MDM2, MITF, MT-CO2, MUC1, MYCN,
NFATC2, NFE2L2, NOTCH1, NOTCH2, SERPINE1, PAX2, PAX5, PDGFRA, PDGFRB, PGR, POU5F1, MAPK3, PSG2, TAS2R38, PTGS2, PTHLH, CCL2, SLC5A5, SNAI1, SST, TAGLN, TGFA, TGFBR1, VDR, WT1,
CCDC6, NCOA3, APOL1, LGR5, NAMPT, CIB1, POSTN, HPSE, BTG3, SATB2, KRT20, DYM, CEMIP, SOX17, WNT3A, LIAT1, MIR193A, MIR205, MIR21, MIR223, MIR24-1, POU5F1P3, POU5F1P4, MTCO2P12, SERPINA3,
ACTG2, ACVRL1, AGT, AGTR1, ALDH1A3, AKR1B1, ALOX12, ANXA6, APC, APCS, XIAP, APOBEC1, APP, KLK3, FASLG, AR, ASAH1, ATRX, AZGP1, BCL9, BDNF, BNC1, BMI1, BMP2, BMP4,
BRCA1, VPS51, CALD1, CALR, CAT, CAV1, SERPINA6, CBS, CD38, ENTPD5, CDKN1C, CFTR, CMA1, CCR7, CNN1, CNTF, COL6A3, COMP, COMT, CLDN7, CSF3, CCN2, CTLA4, CYP3A4, DAB2,
CD55, DCN, DDC, DDX5, DECR1, DIO1, DUSP1, EDN1, ENG, ENO2, EPHB4, ERBB3, EREG, ERG, ESR2, ETS1, F2RL2, FDXR, FGFR1, FHL2, VEGFD, FOXC1, FOXC2, FOXE1, FOXO3,
MLANA, FLT4, FN1, FOLH1, FOLR1, FOSB, GATA4, GJA1, GJB2, GLRX, GNRH1, GPR39, GRPR, GSK3A, GSK3B, H2AZ1, HHEX, HMGB1, ONECUT1, HNRNPA2B1, HOXB7, AGFG2, HES1, HSPA5, HTC2,
TNC, ICAM1, ID1, ID4, IFNA1, IFNA13, IFNG, IGF1, IHG1, IL6, CXCL8, INS, INSL3, INSRR, KLHL27, KRT7, KRT8, LPA, LRP6, SH2D1A, SMAD1, SMAD2, SMAD3, SMAD4, SMAD7,
MAOA, MEF2C, KITLG, CD99, MIF, MKI67, MME, MMP1, MMP2, MMP3, MMP9, MMP12, MMP19, MSX1, MYB, MYF5, MYLK, NEUROD1, NF1, NF2, NFIC, NFKB1, NGF, NOTCH3, YBX1,
NTS, NUP88, OTX2, PAPPA, PCNA, SERPINA1, PIK3C3, PIK3CA, PKD1, PLAG1, PLK1, FXYD3, POLD2, MAPK8, MAP2K7, PROS1, PROX1, PSMD10, PTGER4, PTPN11, PTPRJ, RAD51, RAF1, PLAAT4, REN,
RNF2, RPE65, RXRG, S100A1, SORT1, S100A4, S100A7, S100B, SDC1, SHBG, SKP2, SLC2A1, SLC6A3, SLC16A2, SNAI2, SNCA, SOX5, SPINT1, SPP1, SPTBN1, SRC, SRF, STAR, STRN, SULT1C2,
TBX1, TAFAZZIN, TCF3, TCF7, TCF7L2, TCF21, PRDX2, TEAD1, TEK, TERF1, TERT, TFRC, TG, TGFB2, TGM2, THBS1, THY1, TJP1, TLE4, TLN1, TLR2, TM7SF2, TMPRSS2, TP53BP1, TTF1,
TYR, TYRP1, UBE2D1, SUMO1, UVRAG, VDAC2, LAT2, XBP1, PAX8, TFEB, NR4A3, SYMPK, GATD3, LZTR1, ARID1A, AXIN2, BAP1, LMO4, THOC5, TP63, NCOA1, EED, ADAM15, NRP1, CCN4,
PROM1, LDB1, SOCS3, CLDN2, CLDN1, USP14, EBAG9, IL32, NOG, RECQL5, TMPRSS11D, ADAMTS4, NPEPPS, HERPUD1, RUBCN, G3BP1, TRIM28, PSME3, GDF11, TUBB3, YAP1, ATG7, TXNIP, KHDRBS1, POLD3,
RAI2, NES, CKAP4, CORO1A, ZHX2, TAB2, DICER1, SIRT1, BRD4, HEY2, SUZ12, CASP14, RIGI, PATZ1, SPDEF, WWTR1, SENP6, GREM1, SDCBP2, DKK3, SGSM3, CD274, UHRF1, PSAT1, NOX4,
NEUROG3, ACSL5, PTOV1, DUOX1, RIPK4, DCUN1D1, ADAMTSL4, TET2, THG1L, ANO1, SHQ1, QRSL1, PARD3, METTL3, MMP26, CD177, THOC2, GATAD2B, ARID1B, MIB1, OVOL2, ACE2, TGIF2, SAV1, ROBO3,
DEPTOR, CDC73, ZC3H12A, MPIG6B, MAP1LC3B, SESN2, NLRC5, ING5, DOT1L, PWWP3A, MYLK2, MYLK3, MTDH, MYOCD, NLRP3, CYGB, ALPK2, TWIST2, SLC43A2, SLCO6A1, ADHFE1, AMER1, GSC, PDIK1L, BHLHA15,
OIT3, B3GNT6, BCL9L, RBPMS2, GSTK1, RTL1, LIN28B, MAFA, MIRLET7E, MIR125A, MIR126, MIR152, MIR182, MIR204, MIR210, MIR216A, MIR30E, MIR34A, MIR99A, MIR302D, MIR375, MIR424, MIR613, MUC5B, RGPD2,
CD24, THORLNC, COMMD3-BMI1, GATD3B, LOC110806263, LNCARSR, H3P47, H3P10

UMLS: C0002793
